Gene list: MP:0002799 abnormal passive avoidance behavior
Species: Mus musculus
Database: Enrichr library MGI Mammalian Phenotype 2017
Set type: genes associated with a phenotype

Genes (14):
Man2b1 Epm2a Oprl1 Lypd1 Cd47 Drd1 Il6 Mapk3 St8sia2 Hdc Apbb1 Doc2a Arsa Mchr1
